Organism: Mus musculus
Source: CellMarker 2.0
Tissue: Trachea
Condition: normal

Marker genes (1):
- Pecaml: experiment (PMID 32929989)

Cell type: Endothelial cell, Trachea
Cell Ontology: CL:0000115
Papers: Single-Cell RNA Sequencing Unveils Unique Transcriptomic Signatures of Organ-Specific Endothelial Cells. Circulation 2020 (PMID 32929989)
